Organism: Sus scrofa
Source: Gene Ontology annotations
Aspect: biological process
Evidence codes: IEA electronic annotation

Genes annotated directly: involved in, IEA (4):
- P2RX7 (purinergic receptor P2X 7)
- SLC25A23 (solute carrier family 25 member 23)
- SLC25A24 (solute carrier family 25 member 24)
- SLC25A5 (solute carrier family 25 member 5)

Further genes annotated to more specific terms (28):
- SLC25A42 (solute carrier family 25 member 42)
- LRRC8E (leucine rich repeat containing 8 VRAC subunit E)
- SLC35B1 (solute carrier family 35 member B1)
- SHOC2 (SHOC2 leucine rich repeat scaffold protein)
- SLC35B2 (solute carrier family 35 member B2)
- SLC25A4 (solute carrier family 25 member 4)
- SLC25A51 (solute carrier family 25 member 51)
- SLC25A17 (solute carrier family 25 member 17)
- SLC25A31 (solute carrier family 25 member 31)
- ANKH (ANKH inorganic pyrophosphate transport regulator)
- CALHM6 (calcium homeostasis modulator family member 6)
- CALHM4 (calcium homeostasis modulator family member 4)
- CALHM1 (calcium homeostasis modulator 1)
- PANX1 (pannexin 1)
- SLC25A53 (solute carrier family 25 member 53)
- SLC17A9 (solute carrier family 17 member 9)
- ABCC6 (ATP binding cassette subfamily C member 6)
- CALHM2 (calcium homeostasis modulator family member 2)
- CALHM3 (calcium homeostasis modulator 3)
- TRPV4 (transient receptor potential cation channel subfamily V member 4)
- SLC25A6 (solute carrier family 25 member 6)
- SLC25A47 (solute carrier family 25 member 47)
- LRRC8B (leucine rich repeat containing 8 VRAC subunit B)
- CALHM5 (calcium homeostasis modulator family member 5)
- LRRC8C (leucine rich repeat containing 8 VRAC subunit C)
- LRRC8A (leucine rich repeat containing 8 VRAC subunit A)
- SLC25A41 (solute carrier family 25 member 41)
- ABCC5 (ATP binding cassette subfamily C member 5)

GO term: adenine nucleotide transport
The directed movement of adenine nucleotides, ATP, ADP, and/or AMP, into, out of or within a cell, or between cells, by means of some agent such as a transporter or pore.
Identifier: GO:0051503
Parent terms: is a purine nucleotide transport
Child terms with annotated genes: ADP transport (11); ATP transport (21); NAD transport (4); 3'-phosphoadenosine 5'-phosphosulfate transport (1); cAMP transport (1); AMP transport (2); cyclic-GMP-AMP transmembrane import across plasma membrane (5); 5'-adenylyl sulfate transmembrane transport (1)
